Gene list: mitotic spindle assembly checkpoint (GO:0007094)
Species: Caenorhabditis elegans
Database: WormEnrichr library GO Biological Process AutoRIF
Set type: genes linked to the term through PubMed papers that mention both

Genes (20):
air-2, cccp-1, cdk-1, cyb-3, czw-1, daf-18, dog-1, emb-30, fzy-1, hcp-3, him-10, ify-1, mat-3, mdf-1, mdf-2, mel-28, npp-15, san-1, sas-5, such-1
